# WHSC1 K562 hg19

Organism: Homo sapiens
Source: Enrichr library ENCODE TF ChIP-seq 2015
Set type: target genes near binding peaks of a transcription factor in ChIP experiments
Resource: http://genome.ucsc.edu/ENCODE/downloads.html

Genes (2000):
AAAS, AARS1, AASDH, AASDHPPT, ABCA11P, ABCA5, ABCC13, ABCG2, ABHD10, ABHD17B, ABHD18, ABI1, ABT1, ABTB2, ACAA2, ACAD11, ACADM, ACAT1, ACBD5, ACCS, ACOT11, ACOT13, ACOT7, ACOT8, ACOX3,
ACSF2, ACSF3, ACTR10, ADAMTS13, ADAMTS6, ADGRF2P, ADGRF3, ADRA2C, AFG3L1P, AGBL2, AGBL3, AGK, AGL, AIDA, AK3, AKAP8L, AKIP1, ALAD, ALG1, ALKBH2, ALKBH8, ALMS1, AMZ2, ANAPC1, ANGEL2,
ANGPT1, ANGPTL7, ANKH, ANKHD1, ANKHD1-EIF4EBP3, ANKMY2, ANKRA2, ANKRD18DP, ANKRD2, ANKRD27, ANKRD31, ANKRD34A, ANKRD40CL, ANKRD45, ANKRD46, ANKRD49, ANKRD50, ANKRD54, ANKRD62P1-PARP4P3, ANKS3, ANO10, ANXA1, ANXA6, AOC2, AP1AR,
AP1G1, AP2B1, AP5S1, APAF1, APC, APH1A, API5, APLF, APMAP, APOC4, APOC4-APOC2, APPL1, AQR, AREL1, ARF4, ARHGAP27, ARHGEF11, ARID5A, ARIH1, ARL11, ARL14EP, ARL2BP, ARMC1, ARMC10, ARMC2,
ARMCX5, ARMCX5-GPRASP2, ARPC1A, ARPC5, ARPP19, ARV1, ASAH1, ASAH2B, ASB16-AS1, ASCC1, ASNSD1, ATAD1, ATAD2, ATE1, ATG10, ATG5, ATG7, ATP10D, ATP1B3, ATP23, ATP5MC1, ATP5MG, ATP5MJ, ATP6AP2, ATP6V1C1,
ATR, ATXN7L3, AUNIP, AURKAIP1, B3GALNT2, B3GAT3, BABAM1, BAGE, BAGE2, BAGE3, BAGE4, BAGE5, BANF1, BAZ2A, BBOF1, BBS12, BBS4, BBS5, BBS7, BCAS3, BCKDHB, BCL10, BCL2A1, BCORL1, BET1,
BFSP1, BICRA, BLM, BLOC1S2, BLOC1S5, BLOC1S5-TXNDC5, BLOC1S6, BLVRB, BMS1, BORCS6, BPGM, BPNT1, BRCA2, BRME1, BROX, BRSK2, BSG, BTBD10, BTBD9, BTF3, BTK, BUD31, C10orf88, C11orf65, C15orf40,
C16orf46, C17orf58, C18ORF21, C18orf32, C19orf25, C19orf44, C1GALT1, C1orf159, C1orf74, C2CD3, C2orf15, C2orf69, C3, C3orf80, C5AR2, C6orf89, C9orf85, CA13, CABIN1, CACNB1, CACUL1, CAGE1, CALB1, CALR3, CAMKMT,
CAPG, CAPNS1, CAPRIN1, CATSPERD, CATSPERG, CBLB, CBR4, CC2D1A, CCAR2, CCDC102B, CCDC121, CCDC134, CCDC146, CCDC15, CCDC150, CCDC159, CCDC163, CCDC17, CCDC171, CCDC180, CCDC191, CCDC28A, CCDC32, CCDC43, CCDC47,
CCDC83, CCDC90B, CCL24, CCL5, CCNA2, CCNC, CCNK, CCNYL1, CCRL2, CCSER2, CCT3, CCT4, CCT6A, CCT6A2P, CD37, CD40, CDC25C, CDC27, CDC42EP1, CDC42SE2, CDC73, CDCA2, CDH1, CDK19, CDK7,
CDKN3, CDS2, CENPBD1P, CENPE, CENPK, CENPL, CENPO, CENPS, CENPS-CORT, CENPU, CENPW, CEP120, CEP152, CEP164, CEP19, CEP290, CEP295, CEP350, CEP55, CEP76, CEP83, CERS5, CETN3, CFAP221, CFAP263,
CFAP43, CFAP57, CFAP61, CFLAR-AS1, CHAF1B, CHAMP1, CHCHD2, CHD1L, CHD6, CHFR, CHID1, CHMP3, CHMP4C, CHRM4, CIDECP1, CIMAP3, CKAP2, CKAP5, CKLF, CKLF-CMTM1, CLASP2, CLCC1, CLDN10, CLEC16A, CLGN,
CLP1, CLSPN, CLTC, CMC1, CMSS1, CNBP, CNDP2, CNEP1R1, CNNM2, CNOT2, CNTNAP2, CNTROB, COA1, COA7, COG2, COG3, COL6A4P1, COL6A5, COMMD1, COMMD10, COMMD2, COP1, COPB1, COPS2, COQ10B,
COX11, COX16, COX18, COX6A1, COX6B1, COX7C, COX8A, CPAP, CPEB3, CPPED1, CPSF2, CRBN, CREB3L3, CREBZF, CREM, CRISP2, CRLF3, CRPPA, CRYAB, CSE1L, CSF1R, CSNK1G3, CSPP1, CSTF2, CSTF3,
CSTPP1, CTH, CTNNA1, CTNNBL1, CTSC, CTSL, CTSV, CTTNBP2NL, CUL2, CUL4A, CXorf38, CXXC1P1, CYB5B, CYB5R4, CYCS, CYLD, CYRIB, DACT3, DAGLB, DANCR, DAPK3, DARS2, DAZAP2, DBF4, DBT,
DCAF15, DCAF8, DCDC1, DCP1A, DCPH1, DCTPP1, DCUN1D5, DDA1, DDR2, DDX18, DDX19A, DDX19B, DDX20, DDX60L, DEGS1, DEPDC1B, DEPTOR, DERL1, DESI1, DGAT2L6, DHDDS, DHDH, DHRS7, DHTKD1, DHX38,
DHX40, DHX8, DIAPH1, DICER1-AS1, DIS3L2, DKKL1, DLST, DMAC2, DMXL2, DNAAF10, DNAAF8, DNAH14, DNAJA2, DNAJB11, DNAJC10, DNAJC19, DNAJC2, DNAJC24, DNAJC28, DNAL1, DNASE1, DNASE2, DNMT1, DNPH1, DNTTIP1,
DNTTIP2, DPH3, DPH5, DPM3, DPP9, DPY19L3, DPY19L4, DPY30, DR1, DRC5, DSC2, DSCC1, DSCR4, DTL, DTWD1, DTWD2, DUSP11, DUSP18, DUSP23, DYNC1I2, DYNC2I2, DYNLRB2, DYRK1B, E4F1, EARS2,
EBPL, ECHDC3, ECSCR, ECSIT, EDEM2, EDF1, EEA1, EEF1A1, EEF1AKMT2, EEF2K, EFCAB13, EFCAB7, EFL1, EFR3A, EFTUD2, EHHADH, EID1, EID2, EID2B, EIF1AD, EIF2AK1, EIF2S3, EIF3H, EIF3M, EIF4A3,
EIF4E2, EIF4EBP2, EIF4G3, EIF5, EIPR1, ELAC1, ELMOD2, ELOC, ELOVL3, ELP3, ELP4, ELP6, EMC10, EMC2, EMC3, EMC4, EMC7, EMC9, EME1, EMP3, ENHO, ENOSF1, ENTPD3-AS1, ENTPD5, EOGT,
EOLA1, EPB41L5, EPN1, EPOP, EPRS1, ERCC1, ERCC4, ERCC6L2, EREG, ERMN, ERMP1, ERP44, ERRFI1, ERVFRD-1, ESCO1, ESR2, ESRRB, ETNPPL, EVL, EXOC2, EXOC6B, EXOG, EXT2, F11R, F2RL1,
FAABTP, FAAP24, FABP5P3, FAIM, FAM114A2, FAM135A, FAM162A, FAM185A, FAM227B, FAM229B, FAM234B, FAM24B, FAM24B-CUZD1, FAM8A1, FANCB, FANCL, FANCM, FAR1, FARS2, FASTKD2, FBF1, FBXL13, FBXL17, FBXL18, FBXL22,
FBXO30, FBXO48, FBXW11, FBXW2, FCF1, FDX2, FGFR4, FGGY, FKBP7, FKTN, FLAD1, FLJ40852, FLJ46257, FLYWCH2, FNBP1L, FNBP4, FNDC11, FNTA, FNTB, FOXD1, FRG1, FUNDC2, FUT4, FYB1, FYN,
FZD1, FZD3, FZD4, G2E3, G3BP2, GALNS, GALNT11, GARIN5A, GATC, GCC2, GCDH, GCFC2, GCHFR, GCKR, GCLM, GCSH, GDAP1, GDAP2, GDE1, GDF15, GDPD1, GET1, GFM1, GFM2, GFOD1,
GFOD2, GGCT, GINS4, GIPC1, GLG1, GLMN, GLO1, GMDS, GNL3, GNPDA1, GNRHR2, GOLGA1, GOLGA5, GOLGA7, GOLGB1, GOLPH3L, GOLT1B, GON4L, GON7, GOPC, GORAB, GOSR1, GOSR2, GOT1, GOT1L1,
GP6, GPALPP1, GPATCH11, GPATCH2L, GPATCH3, GPATCH8, GPCPD1, GPRC5A, GPX5, GRB2, GSDME, GSK3B, GSTA4, GSTT1, GTF2A2, GTF2H5, GTF3C2, GTF3C6, GTPBP10, GTPBP8, GUF1, GUSB, GYG1, H1-3, H1-4,
H2AC12, H2AZ1, H2BC5, H3C12, H4C2, H4C3, HACD1, HACD2, HAT1, HAUS5, HAUS6, HBBP1, HBE1, HDHD2, HDIP1, HEATR1, HEATR5B, HECA, HEMK2, HEPH, HERC1, HERPUD2, HES1, HEXIM1, HEY2,
HIBADH, HIBCH, HIF1A, HIGD1A, HIGD2B, HIKESHI, HINT1, HLA-E, HLTF, HMGB1, HMGB2, HMGCR, HNRNPA1, HNRNPA1P10, HNRNPA2B1, HNRNPUL1, HOMER1, HPS3, HPS6, HROB, HSD17B11, HSF2, HSPA5, HSPB1, HTT,
HTT-AS, HVCN1, HYCC1, HYCC2, IARS1, IARS2, ICA1, ICAM1, ID2, IDH3B, IFI35, IFRD1, IFT140, IFT57, IFT70A, IL17RA, IL27RA, IL5RA, IL6ST, IMPACT, INKA2, INO80B, INO80B-WBP1, INSIG2, INTS15,
INTS7, INTU, IQCB1, IQUB, IRAK4, IRF6, IRF9, IST1, ISX, ITCH, ITFG2, ITGA3, ITM2B, ITPR1, ITSN2, JAGN1, JOSD2, JPT1, JPX, JUNB, JUND, KAT2B, KATNA1, KATNBL1, KBTBD3,
KBTBD4, KBTBD8, KCNH1, KCNN3, KCNN4, KCTD13, KCTD16, KCTD18, KCTD9, KDELR1, KDELR2, KDM1B, KDM4C, KDM8, KGD4, KHDRBS1, KIAA0825, KIAA1191, KICS2, KIF18A, KIF21A, KIF23, KIFAP3, KLF5, KLHDC1,
KLHL24, KLHL26, KLHL27, KLHL4, KNL1, KPNA5, KRT80, KSR1, LACTB2, LAG3, LAMP2, LAMTOR4, LAPTM4A, LARP1B, LARP4, LCA5, LCAT, LDAH, LDHA, LEAP2, LEKR1, LGALS4, LIN52, LINC00111, LINC00520,
LINC00526, LINC01446, LINC01588, LIPT1, LLPH, LMO4, LNPK, LOC100128640, LOC100128822, LOC100129858, LOC100130581, LOC100131564, LOC100131733, LOC100270746, LOC100271836, LOC100286938, LOC100287765, LOC100288069, LOC100288842, LOC100288846, LOC100289561, LOC100335030, LOC100379224, LOC100499484, LOC100505687,
LOC100505702, LOC100505715, LOC100505738, LOC100506012, LOC100506083, LOC100506343, LOC100506385, LOC100506462, LOC100506649, LOC100506844, LOC100506866, LOC100507156, LOC100507240, LOC100507250, LOC100507299, LOC100507300, LOC100507346, LOC100507373, LOC100507401, LOC100507462, LOC100507489, LOC100630923, LOC144486, LOC145783, LOC147727,
LOC148189, LOC151534, LOC152225, LOC157381, LOC256880, LOC257396, LOC284023, LOC284440, LOC286059, LOC286190, LOC338739, LOC339290, LOC375190, LOC387647, LOC387723, LOC391322, LOC399815, LOC401980, LOC440117, LOC440288, LOC440356, LOC554206, LOC643441, LOC643770, LOC644656,
LOC647323, LOC647979, LOC652276, LOC728537, LOC728613, LOC729506, LOC729852, LOC93622, LPIN2, LPIN3, LRGUK, LRIF1, LRIG2, LRR1, LRRC28, LRRC59, LRRC8E, LRRCC1, LRRFIP2, LRRN3, LSG1, LSM11, LSM14B, LTA4H, LTK,
LXN, LYPLA1, LYZ, M6PR, MAD2L1, MAGEH1, MAGI3, MAGOHB, MAK, MAK16, MALSU1, MAML3, MANBA, MANBAL, MAP1LC3A, MAP2K1, MAP4K5, MAPKAP1, MAPKBP1, MAPRE2, MAPT, MARCHF5, MARCHF7, MARCHF8, MAST2,
MBNL2, MBTPS2, MCAT, MCM8, MCTS2, MCU, MDH1B, MDM2, MDP1, ME1, MED10, MED21, MED23, MED24, MED29, MED30, MED7, METAP1D, METTL15, METTL16, METTL18, METTL25, MFAP1, MFAP3, MFN1,
MIB1, MIB2, MICOS10, MICOS10-NBL1, MICU1, MICU2, MINDY2, MIPOL1, MIR101-1, MIR1291, MIR146B, MIR148A, MIR1539, MIR181A2HG, MIR181B2, MIR187, MIR1915, MIR202, MIR3143, MIR3175, MIR3184, MIR3189, MIR32, MIR3661, MIR3676,
MIR3677, MIR3678, MIR423, MIR4316, MIR449C, MIR4521, MIR4522, MIR4524A, MIR4635, MIR4670, MIR4727, MIR4740, MIR4748, MIR4797, MIR570, MIR622, MIR639, MIR648, MIR658, MIR942, MIRLET7A1, MIRLET7BHG, MISO1, MKRN2, MLF1,
MLKL, MLLT10P1, MMAA, MMACHC, MMADHC, MMP19, MNS1, MOCS2, MORN2, MOSPD2, MOSPD3, MPHOSPH6, MPPE1, MPZL1, MRAP2, MRE11, MRM1, MRNIP, MRPL1, MRPL15, MRPL19, MRPL22, MRPL27, MRPL32, MRPL33,
MRPL39, MRPL44, MRPL48, MRPL54, MRPL57, MRPS12, MRPS14, MRPS22, MRPS27, MRPS9, MRTFB, MS4A3, MSANTD4, MSH2, MSH6, MSL2, MSMO1, MT1DP, MT2A, MTA2, MTERF1, MTF2, MTFR1, MTHFD1L, MTHFD2,
MTHFD2L, MTHFS, MTIF2, MTMR14, MTMR9, MTRES1, MTRF1L, MTRFR, MUL1, MUTYH, MYG1, MYL12A, MYO18B, MYO1C, MYORG, NAA30, NAGA, NAMPT, NANP, NAPB, NAXE, NBAS, NBEAL1, NBN, NCAPG,
NCEH1, NCKAP1L, NCOR1, NCR1, NCR3LG1, NDC1, NDUFA1, NDUFA12, NDUFA3, NDUFAF4, NDUFB3, NDUFB4, NDUFB7, NDUFB9, NDUFS3, NDUFS4, NDUFS5, NECAP1, NEFH, NEK2, NEK9, NELFA, NEMF, NEMP1, NF2,
NFE2L1, NFIA, NFKBIB, NHP2, NIBAN2, NINJ2, NIPA1, NIPA2, NIPAL1, NIPSNAP3B, NKAP, NKIRAS1, NKTR, NME1, NME1-NME2, NMNAT1, NMT2, NNMT, NOA1, NOB1, NOC3L, NOCT, NOL11, NOL9, NOP10,
NOP56, NOSIP, NPL, NR1D1, NR3C2, NRBF2, NRGN, NRROS, NSA2, NSMCE3, NSUN3, NSUN6, NT5DC1, NT5DC2, NUBP1, NUBP2, NUCB2, NUDT18, NUDT19, NUF2, NUFIP1, NUFIP2, NUP107, NUP210L, NUP43,
NUP85, NUP93, NUS1, NUSAP1, NUTF2, OBI1, OCEL1, OCIAD1, OCRL, ODAD4, ODF1, ODR4, OFD1, OGDH, OIP5, OIP5-AS1, OMA1, OMD, OR2A5, OR2L13, OR52A1, OR8G5, ORC2, ORC3, OSBP,
OSBPL2, OSBPL6, OSER1, OSTM1, OTUD3, OXNAD1, OXR1, OXTR, P3H4, PABPN1, PACC1, PACRGL, PAPOLG, PAQR3, PARK7, PARL, PARP4, PARS2, PBDC1, PBX4, PCCA, PCCB, PCF11, PCGF5, PCID2,
PCLAF, PCNA, PCNA-AS1, PCNX4, PCYOX1L, PCYT1A, PDAP1, PDCD5, PDCD6, PDCL, PDCL3, PDE11A, PDE6D, PDHA1, PDHB, PDP2, PDRG1, PDS5A, PDSS2, PDXDC1, PDZD2, PELI1, PEMT, PEX11B, PEX13,
PEX26, PGBD4, PGGT1B, PHAX, PHB1, PHF20, PHYH, PIBF1, PIGC, PIGG, PIGK, PIGP, PIGU, PIGX, PIGY, PIK3R3, PIP4P1, PJA2, PKD1L2, PKD2L2, PKHD1L1, PKIG, PKMYT1, PLAGL1, PLAUR,
PLEKHA3, PLEKHA4, PLEKHF2, PLS1, PMF1, PMF1-BGLAP, PML, PMPCB, PMS2P3, PMS2P4, PNISR, PNKP, PNPO, PNPT1, PNRC2, POC1B, POC1B-GALNT4, POC5, POLE, POLE2, POLE4, POLI, POLR1F, POLR2B, POLR2E,
POLR2K, POLR3C, POLR3GL, POMGNT2, POP5, POP7, POU4F1, PP2D1, PPA2, PPAN, PPAN-P2RY11, PPFIA1, PPHLN1, PPIB, PPID, PPM1G, PPME1, PPP1CB, PPP1CC, PPP1R12A, PPP1R15A, PPP1R16B, PPP1R42, PPP2CA, PPP2R1B,
PPRC1, PPWD1, PQBP1, PRAG1, PRDM4, PREP, PREPL, PRKAB2, PRKN, PRKRA, PRMT1, PRMT9, PRORSD1P, PROSER3, PROX2, PRP4K, PRPF3, PRPF31, PRPF40A, PRPF8, PRPSAP1, PRPSAP2, PRR11, PRRG2, PSAP,
PSAT1, PSMA2, PSMC6, PSMD14, PSMD6, PSMD7, PSMD9, PSMG1, PSPH, PTCD2, PTER, PTPMT1, PTPN1, PTPN18, PTPN2, PTPN22, PTPN4, PTRHD1, PTS, PURG, PUS7L, PXMP2, PYDC1, QNG1, QTRT2,
R3HCC1L, RAB14, RAB18, RAB1A, RAB29, RAB3A, RAB5C, RAB5IF, RAB6A, RABEP2, RABGEF1, RAD23A, RAD50, RAD51C, RAD51D, RAD52, RAET1G, RAF1, RALBP1, RALGAPA1, RANBP2, RAP1B, RAP1GDS1, RARS1, RARS2,
RASGEF1B, RBAK, RBAK-RBAKDN, RBL1, RBM12B, RBM19, RBM25, RBM27, RBM43, RBM45, RBM4B, RBM6, RBX1, RCC1, RDH14, RDX, RECQL, RELCH, RETREG3, REXO2, RFC2, RFC4, RFESD, RFWD3, RGS2,
RGS5, RGS9BP, RHCG, RHOV, RILPL2, RIOK1, RIPOR3, RLIG1, RLN3, RMND1, RNASE1, RNASEL, RNF113A, RNF115, RNF130, RNF169, RNF224, RNF24, RNF43, RNF6, RNF8, RNFT1, RNGTT, ROCK1, ROCK1P1,
RP1L1, RPA2, RPAP1, RPAP2, RPGR, RPL14, RPL15, RPL22L1, RPL28, RPL36A, RPL36A-HNRNPH2, RPL39, RPL5, RPL6, RPL9, RPLP0, RPPH1, RPS10, RPS10-NUDT3, RPS12, RPS20, RPS27, RPS27L, RPS3A, RPS6KB1,
RPUSD2, RSPH1, RSPRY1, RTL8A, RTRAF, RUVBL1, RWDD1, RWDD2A, RWDD3, SAFB, SAFB2, SAGE1, SAMHD1, SAMM50, SANBR, SAP130, SAP30, SAR1A, SAR1B, SARS2, SART1, SAT1, SAXO2, SCAF11, SCAP,
SCARNA17, SCARNA2, SCD5, SCFD1, SCFD2, SCG3, SCG5, SCN9A, SCYL3, SDE2, SDHAF1, SDHAF4, SDHAP3, SDHB, SDSL, SEC22C, SEC23IP, SEC31A, SEC61G, SECISBP2L, SELENBP1, SELENOI, SENP2, SENP5, SENP7,
SEPTIN7, SERAC1, SERINC3, SERP1, SERPINF1, SERTAD1, SESN3, SETDB2, SF3B1, SFR1, SGTA, SH2D1A, SH2D1B, SH3BGRL2, SHCBP1, SHF, SHMT1, SHOC2, SHQ1, SIGLEC12, SIGLEC17P, SIK2, SIKE1, SIPA1L3, SIRT2,
SKA2, SKAP2, SLAMF6, SLC10A7, SLC12A2, SLC17A5, SLC18B1, SLC22A1, SLC25A19, SLC25A32, SLC25A33, SLC25A38, SLC25A39, SLC25A40, SLC25A46, SLC25A5-AS1, SLC26A6, SLC30A5, SLC30A6, SLC30A9, SLC33A1, SLC35A3, SLC35A5, SLC36A1, SLC37A3,
SLC38A6, SLC39A10, SLC39A14, SLC39A4, SLC44A1, SLC45A2, SLC60A2, SLC61A1, SLC9A6, SLC9A8, SLC9B1, SLF1, SLTM, SLX4, SMAD4, SMAP1, SMARCA4, SMARCA5, SMC5, SMIM10, SMIM26, SMIM8, SMPD1, SMU1, SNAPC3,
SNF8, SNHG3, SNHG5, SNORA11, SNORA14B, SNORA26, SNORA2C, SNORA3A, SNORA51, SNORA6, SNORA69, SNORA70, SNORA70B, SNORA71C, SNORD103C, SNORD105, SNORD47, SNORD49A, SNORD54, SNORD58B, SNORD71, SNORD73A, SNORD82, SNRNP70, SNRPD1,
SNRPF, SNRPG, SNX11, SNX14, SNX19, SNX29, SOAT1, SOSTDC1, SP1, SPATA7, SPC24, SPIN2B, SPIN4, SPINK13, SPMIP3, SPPL2A, SPRYD7, SPSB3, SPTY2D1, SRFBP1, SRGAP3, SRP19, SRP68, SRP9, SRPK1,
SRRM5, SRSF10, SRSF5, SRSF7, SS18L2, SSBP1, SSH2, STAG3L4, STAMBP, STARD3NL, STAT2, STAT3, STEAP1B, STRADB, STRAP, STRN, STT3A, STX16, STX16-NPEPL1, STXBP4, SUCLA2, SUCO, SUGT1, SUGT1P1, SUMF1,
SUMF2, SUMO1, SUPT20H, SUPT3H, SUPT7L, SVOP, SYAP1, SYNRG, SYS1, SYS1-DBNDD2, SYT5, TAC4, TAF11, TAF13, TAF15, TAF2, TAFAZZIN, TARS2, TAS1R1, TASP1, TATDN1, TBC1D23, TBCC, TBCCD1, TBCE,
TBL1X, TBX6, TCF12, TCTN1, TCTN3, TDG, TDRD3, TDRKH, TECPR1, TECR, TEF, TEFM, TEKT4P2, TERF1, TET2, TEX10, TEX9, TFB1M, TFE3, TFIP11, TFRC, TGFB2, TGM5, TGOLN2, THAP1,
THOC1, THOC2, THOP1, THPO, THSD1P1, THUMPD3, TICRR, TIGD1, TIGD4, TIGD6, TIMELESS, TIMM17A, TIMM44, TINF2, TIPRL, TJP1, TM9SF2, TMBIM4, TMED1, TMED10, TMEM106B, TMEM107, TMEM120A, TMEM135, TMEM139,
TMEM143, TMEM14EP, TMEM160, TMEM170A, TMEM183A, TMEM183BP, TMEM205, TMEM230, TMEM245, TMEM35B, TMEM53, TMEM60, TMEM65, TMEM67, TMEM87A, TMF1, TMPO, TMUB2, TMX2, TMX2-CTNND1, TMX3, TMX4, TNFRSF10B, TNFRSF17, TNFSF10,
TNKS, TNNC2, TOM1L1, TOMM20, TOMM34, TOMM5, TOP1, TOP2B, TP53, TP53RK, TPGS2, TPK1, TPMT, TPR, TPRG1L, TPRKB, TRA2A, TRAK2, TRAM1, TRAP1, TRAPPC2, TRAPPC2L, TREM2, TREML1, TRIAP1,
TRIM23, TRIM24, TRIM37, TRIM4, TRIM52, TRIM59, TRIP11, TRIP4, TRMO, TRMT11, TRMT44, TRMT5, TRMT6, TROAP, TRPM7, TSEN15, TSG101, TSLIG3A, TSLIG3B, TSLIG3C, TSNAX, TSNAX-DISC1, TSPAN3, TTC13, TTC14,
TTC23L, TTC27, TTC3, TTF1, TUBA1B, TUBD1, TUBE1, TUBGCP5, TUFT1, TULP2, TUSC3, TWSG1, TXLNG, TXNDC12, TXNDC17, TXNL4B, TXNRD1, TYW1, TYW2, U2SURP, UBE2B, UBE2C, UBE2D1, UBE2D2, UBE2D4,
UBE2I, UBE2K, UBE2R2, UBE2T, UBE2V2, UBE3A, UBFD1, UBL4A, UBL7, UBLCP1, UBP1, UBR7, UGDH, UGGT1, UGGT2, ULK4, UPF3B, UPP1, UQCRB, URB2, USF1, USP1, USP25, USP3, USP31,
USP33, USP42, USP45, USP48, USP53, USP8, UTP14A, UTP6, VBP1, VCF2, VIRMA, VPS35L, VPS50, VPS72, VTA1, VTI1B, VTRNA1-1, VWA8, WASHC4, WBP1, WBP4, WDR43, WDR48, WDR7, WDR70,
WDTC1, WFDC3, WIPF3, WSB1, WWOX, XBP1, XPO4, XRCC2, XRN2, YAE1, YARS2, YIPF4, YIPF5, YJU2, YJU2B, YTHDF3, YWHAG, ZBED11, ZBTB17, ZBTB33, ZC3H10, ZC3H6, ZCCHC3, ZCRB1, ZDHHC13,
ZDHHC19, ZFAT-AS1, ZFP1, ZFP36, ZFP69, ZFP69B, ZFYVE1, ZFYVE16, ZFYVE9, ZKSCAN8, ZMYM1, ZMYM5, ZNF10, ZNF100, ZNF101, ZNF146, ZNF16, ZNF169, ZNF17, ZNF175, ZNF180, ZNF182, ZNF222, ZNF226, ZNF230,
ZNF235, ZNF25, ZNF253, ZNF26, ZNF266, ZNF268, ZNF283, ZNF292, ZNF30, ZNF300, ZNF324, ZNF324B, ZNF33A, ZNF354B, ZNF37BP, ZNF384, ZNF391, ZNF394, ZNF397, ZNF410, ZNF426, ZNF432, ZNF436, ZNF438, ZNF441,
ZNF449, ZNF460, ZNF484, ZNF500, ZNF518A, ZNF519, ZNF526, ZNF543, ZNF546, ZNF548, ZNF564, ZNF586, ZNF620, ZNF621, ZNF638, ZNF649, ZNF655, ZNF684, ZNF689, ZNF691, ZNF695, ZNF700, ZNF709, ZNF714, ZNF740,
ZNF749, ZNF765, ZNF77, ZNF770, ZNF771, ZNF774, ZNF782, ZNF800, ZNF808, ZNF821, ZNF823, ZNF837, ZNF846, ZNF883, ZNHIT3, ZNRF2, ZSCAN22, ZSCAN25, ZSCAN26, ZSCAN9, ZSWIM1, ZSWIM2, ZSWIM3, ZSWIM7, ZWINT
